Gene list: pharyngeal-intestinal valve
Species: Caenorhabditis elegans
Database: WormEnrichr library Anatomy AutoRIF Predicted zscore
Set type: genes predicted for the term from their co-expression with genes already linked to it

Genes (200):
act-5, adah-1, akap-1, alh-8, ampd-1, aqp-7, asp-5, asp-6, azin-1, B0302.5, B0303.11, bam-2, bar-1, bcat-1, brp-1, C07E3.3, C12D12.1, C14A4.12, C18B2.4, C18B2.5, C18E9.9, C38H2.2, cah-3, cah-4, camt-1,
catp-1, catp-7, ccch-1, ccg-1, cdap-2, ceh-18, cest-26, cest-32, clec-62, clec-63, clec-83, clh-1, clp-4, cpna-1, ctl-2, dct-6, dhs-28, dlk-1, dlst-1, dnj-20, egl-44, F09F7.5, F22E12.1, F29B9.8, F40F8.5,
F46H5.7, F49E2.2, F54D1.6, F54D5.3, F56F10.1, fdgt-1, frm-7, fshr-1, gba-1, gck-3, gcp-2.1, gei-1, ges-1, gid-2, glt-1, got-1.2, gpd-2, gpd-3, gyg-1, H43E16.1, hda-4, hlh-11, hlh-30, hmit-1.3, hpo-34,
hpo-6, hsp-25, hsp-43, htrl-1, ifa-1, ifb-1, ifb-2, ifbp-1, ifc-2, ifo-1, ipla-7, irg-7, itx-1, K04A8.1, K09E9.1, kcc-2, kin-2, klf-1, klp-4, kola-2, kola-3, kola-4, kola-5, lec-3, lec-5,
let-23, lev-11, lfe-2, lim-9, lys-8, M04C3.1, M28.10, mab-31, maph-1.1, mbl-1, mca-2, mct-4, mdh-1, mfsc-1, mlc-1, mmad-1, mnr-1, mop-25.1, msi-1, ncr-1, ncs-2, ndg-4, nep-17, nep-2, nhr-14,
nhr-27, nhx-4, nkb-1, nkb-3, nrf-5, nrfl-1, nspg-10, nspg-13, nspg-14, nspg-6, oaz-1, ogdh-1, osm-11, pat-12, pcp-1, pept-2, pes-7, pfn-2, plc-2, pmt-1, ppm-2, pqm-1, ptr-21, ptr-24, R07C12.2,
R07E3.1, R09H10.5, rab-1, rab-11.1, rab-5, ras-2, rme-1, rpl-4, rskn-2, saeg-1, scav-1, scpl-1, sma-5, smd-1, snf-3, soc-2, T02C5.1, T19D12.2, T23E7.2, tat-2, tax-6, tdo-2, tep-1, tmem-184, tps-1,
trak-1, unc-11, unc-15, unc-43, unk-1, vha-6, vhp-1, W04B5.3, W05B5.1, W09D10.4, Y32F6A.5, Y43C5A.2, Y43E12A.2, Y47G6A.5, Y51A2D.13, Y69A2AR.18, yap-1, zig-11, zipt-2.1, ZK121.2, ZK1320.3, ZK1321.4, ZK470.2, zmp-4, zyx-1
